Organism: Macaca mulatta
Source: Gene Ontology annotations
Aspect: molecular function
Evidence codes: IBA biological aspect of ancestor; IEA electronic annotation

Genes annotated directly (2):
- DTWD1 (DTW domain containing 1): enables, IBA; IEA
- DTWD2 (DTW domain containing 2): enables, IEA

GO term: tRNA-uridine aminocarboxypropyltransferase activity
Catalysis of the reaction: a uridine in tRNA + S-adenosyl-L-methionine = a 3-[(3S)-3-amino-3-carboxypropyl]uridine in tRNA + S-methyl-5'-thioadenosine + H+.
Identifier: GO:0016432
Parent terms: is a transferase activity, transferring alkyl or aryl (other than methyl) groups; is a catalytic activity, acting on a tRNA
